# regulation of dendrite development (GO:0050773)

Organism: Caenorhabditis elegans
Source: WormEnrichr library GO Biological Process AutoRIF Predicted zscore
Set type: genes predicted for the term from their co-expression with genes already linked to it

Genes (200):
aat-3 acy-1 aex-3 afd-1 agr-1 ajm-1 alg-1 apa-2 apl-1 asd-2 ast-1 atf-2 atgp-1 attf-4 B0198.3 bam-2 bug-1 C02B10.3 C05E11.3 C06B8.7 C11E4.6 C14A11.2 C29H12.6 C35E7.4 cdh-1
cdh-3 cdh-9 ceh-20 ceh-6 cfi-1 chd-7 che-2 chts-1 clc-6 clec-78 col-76 cpna-5 crb-1 cutl-26 cutl-28 daf-19 ddr-1 ddr-2 dep-1 dex-1 dgn-1 din-1 dip-2 dlg-1 dyf-7
dys-1 ebax-1 efn-2 egl-19 egl-30 egl-44 egl-46 ephx-1 eri-12 exc-7 F07A5.4 F07C6.4 F10G8.8 F11D5.1 F13E9.11 F14B4.1 F14B8.5 F25F8.1 F26F12.3 F28E10.1 F33G12.6 F38B6.6 F42C5.9 F43B10.1 F47G4.4
F52G3.1 F53B3.3 F53B3.5 F54C8.6 F54E4.3 F57A8.1 fln-2 fmi-1 fmil-1 frm-2 ftt-2 gid-2 gogo-1 gpb-1 grdn-1 hbl-1 hlb-1 hlh-30 hst-3.2 ifa-3 igcm-1 igcm-3 inx-1 inx-5 jac-1
jmjd-3.1 jnk-1 jph-1 K09F5.6 kal-1 klc-2 lad-2 ldb-1 let-526 lgl-1 lin-17 lin-59 lntl-1 lrch-1 lron-11 mab-20 madd-2 magi-1 max-1 mig-10 mig-15 mig-6 miz-1 myrf-2 nab-1
ncam-1 ncx-3 nep-16 nlr-1 nsy-4 osg-1 pha-4 plx-2 pros-1 ptp-1 ptp-3 ptr-25 R03H10.2 rga-2 rga-9 rhgf-2 rig-1 rig-3 rpm-1 rrc-1 rsf-1 sad-1 sax-3 scd-1 sdn-1
set-19 shn-1 slo-1 sma-9 smp-1 snf-1 spc-1 sup-12 sup-37 syd-1 syd-2 syd-9 syg-1 syg-2 T14B1.1 T19C4.1 T28D6.4 tag-278 toca-1 tsp-17 ttbk-7 ttx-1 ttyh-1 twf-2 unc-115
unc-14 unc-3 unc-33 unc-44 unc-5 unc-53 unc-6 unc-70 unc-73 unc-83 unc-86 vab-3 W01C8.5 W03G11.4 W06H8.6 Y39G10AR.11 Y43F8C.3 Y64G10A.7 Y67D8C.9 Y97E10AR.1 zag-1 zfh-2 zfp-1 ZK287.1 zoo-1
